Organism: Bos taurus
Source: Gene Ontology annotations
Aspect: molecular function
Evidence codes: IBA biological aspect of ancestor; IEA electronic annotation; ISS sequence or structural similarity

Genes annotated directly (3):
- AQP3 (aquaporin 3): enables, ISS; IBA; IEA
- AQP7 (aquaporin 7): enables, IBA
- AQP9 (aquaporin 9): enables, IBA

GO term: glycerol channel activity
Enables the energy-independent facilitated diffusion of glycerol through a transmembrane aqueous pore or channel.
Identifier: GO:0015254
Parent terms: is a glycerol transmembrane transporter activity; is a channel activity
